Organism: Candida albicans SC5314
Source: Gene Ontology annotations
Aspect: biological process
Evidence codes: IBA biological aspect of ancestor

Genes annotated directly: involved in, IBA (6):
DHH1 CAALFM_C106600WA SMX4 CAALFM_C404870CA EDC3 LSM4

GO term: P-body assembly
The aggregation, arrangement and bonding together of proteins and RNA molecules to form a cytoplasmic mRNA processing body.
Identifier: GO:0033962
Synonyms: cytoplasmic mRNA processing body assembly; P body assembly
Parent terms: is a membraneless organelle assembly
